Organism: Rattus norvegicus
Source: Reactome, Enrichment Map gene sets
Note: members projected from human orthologs

Genes (2):
C5, C6

Pathway: Terminal pathway of complement
Identifier: 10184711
